GO term: activation of protein kinase A activity
Species: Homo sapiens
Database: Gene Ontology annotations
Description: Any process that initiates the activity of the inactive enzyme protein kinase A.
Identifier: GO:0034199
Synonyms: protein kinase A activation
Parent terms: is a activation of protein kinase activity
Aspect: biological process
Evidence codes: ISS sequence or structural similarity; TAS traceable author statement

Genes annotated directly (1):
- ADCY8 (adenylate cyclase 8): involved in, ISS

Genes annotated directly: involved in, TAS (4):
- PRKAR1A (protein kinase cAMP-dependent type I regulatory subunit alpha)
- PRKAR1B (protein kinase cAMP-dependent type I regulatory subunit beta)
- PRKAR2A (protein kinase cAMP-dependent type II regulatory subunit alpha)
- PRKAR2B (protein kinase cAMP-dependent type II regulatory subunit beta)
